Organism: Mus musculus
Source: miEAA, miRWalk GO mature

microRNAs (5):
mmu-miR-758-3p mmu-miR-26a-5p mmu-miR-149-5p mmu-miR-362-5p mmu-miR-7b-5p

microRNA set: GO0019911 structural constituent of myelin sheath
